Organism: Macaca mulatta
Source: Gene Ontology annotations
Aspect: biological process
Evidence codes: IBA biological aspect of ancestor; IEA electronic annotation

Genes annotated directly (4):
- SLC35B4 (solute carrier family 35 member B4): involved in, IBA; IEA
- SLC35D1 (solute carrier family 35 member D1): involved in, IEA
- SLC35D2 (solute carrier family 35 member D2): involved in, IEA
- SLC35D4 (solute carrier family 35 member D4): involved in, IEA

GO term: UDP-N-acetylglucosamine transmembrane transport
The process in which UDP-N-acetylglucosamine is transported across a membrane.
Identifier: GO:1990569
Parent terms: is a pyrimidine nucleotide-sugar transmembrane transport
